Organism: Homo sapiens
Source: TargetScanHuman 8.0
Method: default predictions from seed matches in 3' UTRs; a lower score predicts stronger repression

Cumulative weighted context++ score -0.4 or lower (87):
- MYT1L (myelin transcription factor 1 like)
- GLIS3 (GLIS family zinc finger 3)
- RTN1 (reticulon 1)
- GDF11 (growth differentiation factor 11)
- SNTB2 (syntrophin beta 2)
- JPT1 (Jupiter microtubule associated homolog 1)
- ATAD2 (ATPase family AAA domain containing 2)
- MARCHF5 (membrane associated ring-CH-type finger 5)
- E2F7 (E2F transcription factor 7)
- MCCD1 (mitochondrial coiled-coil domain 1)
- GRIK1-AS2 (GRIK1 antisense RNA 2)
- LIN52 (lin-52 DREAM MuvB core complex component)
- LHX6 (LIM homeobox 6)
- MBD2 (methyl-CpG binding domain protein 2)
- NR4A2 (nuclear receptor subfamily 4 group A member 2)
- EDNRB (endothelin receptor type B)
- SAR1B (secretion associated Ras related GTPase 1B)
- BTG1 (BTG anti-proliferation factor 1)
- LEFTY1 (left-right determination factor 1)
- CAMK2N1 (calcium/calmodulin dependent protein kinase II inhibitor 1)
- GALNT3 (polypeptide N-acetylgalactosaminyltransferase 3)
- TGFBR2 (transforming growth factor beta receptor 2)
- TSEN34 (tRNA splicing endonuclease subunit 34)
- PRRG4 (proline rich and Gla domain 4)
- KREMEN1 (kringle containing transmembrane protein 1)
- DDHD1 (DDHD domain containing 1)
- ZNF77 (zinc finger protein 77)
- TIMM17A (translocase of inner mitochondrial membrane 17A)
- MAP3K2 (mitogen-activated protein kinase kinase kinase 2)
- PRDM8 (PR/SET domain 8)
- IKZF2 (IKAROS family zinc finger 2)
- MSANTD4 (Myb/SANT DNA binding domain containing 4 with coiled-coils)
- DYRK4 (dual specificity tyrosine phosphorylation regulated kinase 4)
- POLK (DNA polymerase kappa)
- CFL2 (cofilin 2)
- MSL1 (MSL complex subunit 1)
- EZHIP (EZH inhibitory protein)
- OXR1 (oxidation resistance 1)
- YOD1 (YOD1 deubiquitinase)
- ST8SIA2 (ST8 alpha-N-acetyl-neuraminide alpha-2,8-sialyltransferase 2)
- DYRK2 (dual specificity tyrosine phosphorylation regulated kinase 2)
- RELA (RELA proto-oncogene, NF-kB subunit)
- UBE2B (ubiquitin conjugating enzyme E2 B)
- TFAP4 (transcription factor AP-4)
- PBX3 (PBX homeobox 3)
- HAUS8 (HAUS augmin like complex subunit 8)
- CLOCK (clock circadian regulator)
- AKAP19 (A-kinase anchoring protein 19)
- FAM169A (family with sequence similarity 169 member A)
- GUCY1A1 (guanylate cyclase 1 soluble subunit alpha 1)
- KDM1B (lysine demethylase 1B)
- PLAG1 (PLAG1 zinc finger)
- DAZAP2 (DAZ associated protein 2)
- PDCD1LG2 (programmed cell death 1 ligand 2)
- FGD4 (FYVE, RhoGEF and PH domain containing 4)
- CROT (carnitine O-octanoyltransferase)
- SUV39H1 (SUV39H1 histone lysine methyltransferase)
- PRDM4 (PR/SET domain 4)
- PFN2 (profilin 2)
- LATS2 (large tumor suppressor kinase 2)
- NFIB (nuclear factor I B)
- ARID4B (AT-rich interaction domain 4B)
- SLAIN1 (SLAIN family member 1)
- FGF16 (fibroblast growth factor 16)
- IRF9 (interferon regulatory factor 9)
- LCOR (ligand dependent nuclear receptor corepressor)
- LYRM2 (LYR motif containing 2)
- APOC2 (apolipoprotein C2)
- ZNF2 (zinc finger protein 2)
- RPS6KA3 (ribosomal protein S6 kinase A3)
- LAMP5 (lysosome associated membrane protein 5)
- ZKSCAN1 (zinc finger with KRAB and SCAN domains 1)
- MIXL1 (Mix paired-like homeobox)
- RAB22A (RAB22A, member RAS oncogene family)
- DCAF6 (DDB1 and CUL4 associated factor 6)
- ZNF367 (zinc finger protein 367)
- UBE2W (ubiquitin conjugating enzyme E2 W)
- LEFTY2 (left-right determination factor 2)
- GPM6A (glycoprotein M6A)
- ELAVL2 (ELAV like RNA binding protein 2)
- IRF2 (interferon regulatory factor 2)
- FMR1 (fragile X messenger ribonucleoprotein 1)
- TMEM100 (transmembrane protein 100)
- YIPF7 (Yip1 domain family member 7)
- TNRC6A (trinucleotide repeat containing adaptor 6A)
- REEP3 (receptor accessory protein 3)
- ZNF800 (zinc finger protein 800)

Score from -0.4 to -0.2 (415):
ABHD3, ACSBG1, ADAM9, ADAT2, AEBP2, AGFG2, AGO1, AHNAK, AHR, AJUBA, AKAP5, AKTIP, ALX4, AMER2, ANKRD50, ANKRD52, ANKRD54, ANO6, APOC4, APP, ARHGAP24, ARHGAP29, ARHGAP30, ARHGEF10, ARHGEF17,
ARHGEF3, ARID4A, ARL4C, ARX, ASAP1, ASF1B, ATE1, ATF6B, ATP2C1, BAHD1, BAMBI, BARX2, BCL6, BICRAL, BMPR2, BNC1, BORCS7, BRMS1L, C2CD2, C2orf69, C3orf18, C5orf24, CACUL1, CADM2, CC2D1A,
CCDC25, CCND1, CCND2, CCNJ, CDC23, CDC40, CDCA3, CDCA7, CDK2, CDKN2AIP, CEP128, CHAF1A, CLIP4, CMKLR1, CMPK1, CMTR2, CNN1, CORO2B, CREB5, CREBRF, CRIM1, CRK, CRTC2, CTSA, CXCL14,
CXCL8, CYP26B1, DCAF12, DENND5B, DERL2, DKK1, DNAJA2, DNAJC27, DPP8, DRD1, DUSP2, DYNC1LI2, E2F2, E2F5, ECT2, EEIG2, EGLN1, EMSY, EPC2, EPHA5, EPS8, ERI1, ESR1, EZH1, FAM13C,
FAM219B, FBXL4, FBXO11, FBXO39, FEM1C, FGD5, FGF10, FGL2, FILIP1L, FLT1, FMC1-LUC7L2, FOXF2, FOXJ2, FOXJ3, FOXK2, FOXL2, FRMD4B, FRRS1L, FSD1L, FSTL5, FYCO1, FZD3, FZD6, GALNT17, GINM1,
GINS1, GMCL1, GNB5, GNS, GOLGA1, GPR137C, GPR6, HAUS6, HECTD2, HIF1AN, HIVEP2, HLF, HMBOX1, HOOK3, HOXB13, HOXB3, HS2ST1, HS3ST4, HSPA4L, INHBA, INHBB, INTS6, IPO7, IQSEC1, IRAK2,
IRF2BP2, IRF5, ISM1, ITGB4, ITGB8, ITPRIPL2, KAT2B, KCNB1, KCNJ8, KIF3B, KLF13, KLF3, KLHL15, KLHL2, KMT2A, KMT5C, KPNA2, LAMA3, LARP1B, LCLAT1, LEF1, LHX8, LIF, LMX1A, LRIT1,
LRMDA, LUC7L2, LYPD6, LYSMD3, MARCHF11, MARCHF8, MBNL1, MBNL3, MED12L, MEF2C, METAP1, MFAP3L, MFN2, MIER3, MINK1, MKNK2, MKRN1, MMP24, MTCH2, MTF1, MTMR3, MTMR4, MTUS1, MXD1, MXI1,
MYBL1, MYCN, MYO1D, MYRF, NAPEPLD, NCOA7, NECAP1, NELL2, NEUROD1, NFIA, NFYA, NHLH2, NHLRC3, NHSL3, NOS1AP, NPAS3, NPM1, NR2C2, NR2E1, NR2F2, NR4A3, NTN4, ONECUT1, OPCML, ORMDL3,
OSBPL5, OSTM1, PAK2, PAK3, PAK5, PAM, PARP6, PARP8, PDCD4, PFKP, PGBD5, PHACTR4, PHYHIPL, PIGA, PIGM, PIP4K2A, PKD2, PLCL1, PLSCR4, POLQ, POLR3G, PON2, POPDC1, POU6F1, PPP3R1,
PPP6C, PRDM10, PRKACB, PRMT6, PRR16, PRRG1, PRRX1, PTPDC1, PTPRG, PXYLP1, QSER1, QTMAN, RAB5C, RAB8A, RAD18, RAD23B, RALGDS, RAPGEFL1, RASSF2, RB1CC1, RBBP6, RBBP7, RBL1, RBM33, RBM44,
RCHY1, RDX, REST, RETREG3, RGL1, RGMA, RGMB, RGS17, RHOC, RND3, RNF180, RNF38, RNF6, RORB, RP4-559A3.7, RRAGD, RSBN1, RSBN1L, RSRC2, RUBCN, RUNX2, RYR2, SAMD12, SCIMP, SCN1A,
SCN2A, SDC1, SERP1, SH2D5, SIK1, SIRPA, SKIDA1, SKOR1, SLAIN2, SLC16A12, SLC16A6, SLC16A9, SLC17A6, SLC22A23, SLC25A27, SLC2A4, SLC39A6, SLC67A2, SLITRK3, SMAD2, SMARCC2, SMNDC1, SNAPIN, SNRK, SNX12,
SPOP, SPOPL, SPRYD3, SQSTM1, SS18L1, SSX2IP, ST3GAL5, STARD4, STRIP2, SYDE1, SYT14, TAGAP, TAOK2, TAPT1, TBC1D2, TBC1D20, TBC1D8B, TET1, TET3, TIMP3, TIPARP, TLX1, TM4SF1, TMEM123, TMEM170B,
TMEM233, TMEM25, TMEM64, TMTC2, TMUB2, TNFAIP1, TNIK, TNKS2, TOX, TOX3, TP73, TRAPPC14, TRIM66, TRIM8, TRIP11, TRIR, TRPM3, TRPS1, TRPV6, TSHZ2, TSHZ3, TTPAL, TWF1, TXNIP, UNC79,
UNC80, UNK, UNKL, USP24, USP46, UVRAG, VAMP2, VDR, VLDLR, VSX1, WDR20, WDR37, WFS1, YPEL2, YTHDF3, ZBTB11, ZBTB18, ZBTB33, ZBTB41, ZBTB43, ZBTB47, ZBTB5, ZBTB7A, ZBTB9, ZC3H12C,
ZFPM1, ZFPM2, ZMYND11, ZNF148, ZNF25, ZNF362, ZNF385A, ZNF473, ZNF512B, ZNF597, ZNF697, ZNF827, ZNFX1, ZNRF3, ZRANB1

Score weaker than -0.2, or not scored (516):
A1CF, AAK1, ABCA1, ABI2, ABL2, ABRAXAS2, ACBD5, ACVR1C, ADAMTS18, ADRB1, AGAP2, AGO3, AGPS, AHSA2P, AKT1, AL021546.6, ALG9, ALKBH5, ANAPC16, ANKRD13B, ANKRD13C, ANKRD17, ANKRD33B, AP1M1, APBB2,
APC, ARHGAP31, ARHGEF18, ARHGEF7, ARID5B, ARIH1, ARMC8, ASB1, ASF1A, ASH1L, ASXL2, ASXL3, ATAD2B, ATG7, ATP2B2, ATXN1, ATXN3, ATXN7L1, AZGP1, AZIN1, B4GALT6, BAG2, BCAT1, BCL11B, BCL2L11,
BCL7A, BICC1, BLCAP, BLOC1S5, BNC2, BNIP3L, BRWD1, BTBD7, CA12, CAMSAP1, CAPN7, CAPZA1, CCDC88A, CD226, CDC14A, CDC25A, CDC27, CDH20, CDH6, CDK19, CECR2, CELF1, CELF2, CERS6, CFAP44,
CHD1, CHD2, CHD7, CHRM3, CNKSR3, CNNM3, CNOT6, COL4A2, COL4A4, CORO2A, CPEB1, CPEB2, CPEB3, CPEB4, CSNK1A1, CUL3, CUX2, CYB561D1, DAPK2, DCAF5, DCAF7, DCANP1, DCDC2, DCUN1D1, DCUN1D5,
DCX, DDX4, DDX6, DGKE, DHX40, DLGAP2, DNAJB4, DPP3, DPYSL5, E2F1, E2F3, EEIG1, EEPD1, EFNB2, EGFR, EIF2S1, EIF5, EIF5B, ELK4, ELOA, ELOVL6, ENTREP2, EPAS1, EPGN, EPHA2,
EPHA7, ERBB4, ERICH3, ESRP1, ETV1, EXPH5, FAM117A, FAM168A, FAM168B, FAM177A1, FAM222B, FAM78A, FAT4, FBXO10, FBXO41, FGF19, FGF9, FMNL3, FNDC3A, FOXO3, FOXP1, FRK, FRMD4A, FRS2, FUNDC2,
G3BP1, GAB2, GATAD2B, GATC, GGACT, GIGYF1, GINS4, GLO1, GNAL, GNPTG, GPC6, GPR12, GPR161, GPR180, GRHL2, GRIN2A, GUF1, HAPSTR1, HAUS5, HBP1, HCFC2, HDAC4, HIC2, HIP1, HIPK3,
HIVEP3, HK1, HNRNPUL1, HNRNPUL2, HP1BP3, IFFO1, IFNLR1, IFT74, IGF2BP1, IL1RAPL1, IMPG2, INO80, IP6K1, IPCEF1, IQSEC2, IRX4, ISM2, ITFG1, ITGA2, ITGB3, ITPKB, JAZF1, JOSD1, KANSL1, KAT6A,
KAT7, KBTBD2, KCNA1, KCND2, KCTD16, KDM2A, KIAA0513, KIAA1549, KIF1B, KIF26B, KIRREL1, KLF12, KLHL11, KLHL18, KLHL28, KMT2C, KMT5B, LAMP2, LETMD1, LGR4, LMO3, LNPEP, LRP8, LRRC40, LRRC4C,
MACC1, MAJIN, MAML1, MAN1A1, MANEAL, MAP1B, MAP3K1, MAP3K11, MAPRE2, MARK1, MBNL2, MCL1, MCM3, MEF2A, MEX3A, MEX3B, MFN1, MGAT5, MIB1, MICAL3, MIX23, MLLT10, MLLT6, MNT, MON2,
MOSPD2, MRPS25, MSH3, MTERF4, MYLK, MYOCD, N4BP1, NBEAL2, NCOA3, NDNF, NEK10, NEK9, NEUROD4, NKX3-1, NLRC5, NNAT, NOL7, NR2C1, NRCAM, NUFIP2, OTC, OTUD4, OTUD7B, PAFAH1B1, PAFAH2,
PAG1, PALLD, PALS1, PAN3, PANK3, PAQR3, PARG, PCBD1, PCBP3, PCDH1, PCDH17, PCDH7, PCDHA1, PCDHA10, PCDHA11, PCDHA12, PCDHA13, PCDHA2, PCDHA3, PCDHA4, PCDHA5, PCDHA6, PCDHA7, PCDHA8, PCDHA9,
PCDHAC1, PCDHAC2, PCGF5, PDE12, PDK3, PDLIM5, PEAK1, PHC3, PHF2, PHF6, PHKA1, PHLPP2, PIGH, PIK3R3, PKD1, PKN2, PLAGL2, PLEKHA3, PLEKHM1, PLXDC2, PLXNA1, PLXNC1, PMPCB, POU2F1, PPARGC1B,
PPM1L, PPP1R37, PPP1R9A, PRDM16, PROX1, PSD3, PSEN1, PSMB5, PTCHD1, PTDSS1, PTGDR, PTPN21, PTPRD, PTPRT, PURB, QNG1, RAB11A, RAB11FIP1, RAB11FIP5, RAB21, RABEP1, RAI14, RAPGEF2, RASGEF1A, RBFOX2,
RBMS2, RECK, RGP1, RHO, RIMKLA, RIT1, RNF150, RNF216, RNLS, ROCK2, RORA, RP11-10A14.4, RPP14, RPS6KA1, RPS6KA2, RPS6KA5, RPS6KA6, RSF1, RUNX1, RUNX3, SACK1F, SAMD14, SASH1, SATB1, SBF1,
SBNO1, SCD5, SCN5A, SCRT2, SEC62, SERAC1, SERTAD4, SETBP1, SETD7, SHF, SIPA1L3, SLC11A1, SLC22A5, SLC25A12, SLC25A37, SLC25A51, SLC33A1, SLC38A1, SLC40A1, SLC46A2, SLC46A3, SLC49A4, SLC6A9, SLC7A2, SLC9A2,
SLK, SMTNL2, SNX21, SNX30, SNX8, SNX9, SOCS5, SP3, SP9, SPRED1, SPRTN, SPRY4, SRCIN1, SRPRB, SRRD, SRSF12, ST3GAL1, ST8SIA3, STK17B, STK38L, STK40, STOX2, SUCO, SUV39H2, SUZ12,
SYAP1, SYNC, SYNRG, SYTL4, TAL1, TANC2, TAOK1, TARDBP, TAS1R1, TBC1D30, TBCEL, TCF20, TCF7L1, TENM2, TENT5C, TESK2, TET2, TIAM1, TIFAB, TLE4, TLR4, TMCC1, TMED7, TMEM167A, TMEM260,
TNR, TNRC18, TNRC6C, TNS1, TP53INP1, TP53INP2, TP53RK, TRHDE, TRIM2, TRIM36, TRIM44, TRIM71, TTC9, TTF2, TUSC2, TVP23B, TXLNA, UBASH3B, UBE2J1, UBE2Q2, UBE2R2, UBE3A, UBN1, UBR3, UEVLD,
UHMK1, UHRF2, ULK1, UNC5CL, UPF3A, USP42, USP53, UTP25, VAPA, VEGFA, VKORC1L1, WDCP, WDFY2, WDR26, WEE1, WIPF2, WNT9A, WNT9B, YWHAZ, ZBTB12, ZBTB20, ZBTB21, ZBTB44, ZBTB6, ZC3HAV1L,
ZCCHC24, ZDHHC14, ZDHHC8, ZDHHC9, ZFHX4, ZFP3, ZFP36L2, ZFP91, ZFX, ZFYVE26, ZNF226, ZNF236, ZNF292, ZNF436, ZNF652, ZNF704

microRNA family: miR-302-3p/372-3p/373-3p/520-3p (seed AAGUGCU)
Members: hsa-miR-302a-3p UAAGUGCUUCCAUGUUUUGGUGA; hsa-miR-302b-3p UAAGUGCUUCCAUGUUUUAGUAG; hsa-miR-302c-3p.1 UAAGUGCUUCCAUGUUUCAGUGG; hsa-miR-302d-3p UAAGUGCUUCCAUGUUUGAGUGU; hsa-miR-302e UAAGUGCUUCCAUGCUU; hsa-miR-372-3p AAAGUGCUGCGACAUUUGAGCGU; hsa-miR-373-3p GAAGUGCUUCGAUUUUGGGGUGU; hsa-miR-520a-3p AAAGUGCUUCCCUUUGGACUGU; hsa-miR-520b AAAGUGCUUCCUUUUAGAGGG; hsa-miR-520c-3p AAAGUGCUUCCUUUUAGAGGGU; hsa-miR-520d-3p AAAGUGCUUCUCUUUGGUGGGU; hsa-miR-520e AAAGUGCUUCCUUUUUGAGGG
